Gene set: WNT6
Species: Homo sapiens
Database: Harmonizome dataset Pathway Commons Protein-Protein Interactions
Description: wingless-type MMTV integration site family, member 6. The WNT gene family consists of structurally related genes which encode secreted signaling proteins. These proteins have been implicated in oncogenesis and in several developmental processes, including regulation of cell fate and patterning during embryogenesis. This gene is a member of the WNT gene family. It is overexpressed in cervical cancer cell line and strongly coexpressed with another family member, WNT10A, in colorectal cancer cell line. The gene overexpression may play key roles in carcinogenesis. This gene and the WNT10A gene are clustered in the chromosome 2q35 region. The protein encoded by this gene is 97% identical to the mouse Wnt6 protein at the amino acid level. [provided by RefSeq, Jul 2008] (NCBI Entrez Gene Database, 7475)
Link: http://www.ncbi.nlm.nih.gov/gene/7475
Set type: interacting protein
Association: protein-protein associations from low-throughput or high-throughput protein-protein interaction data
Measurement: association by data aggregation

Genes (34):
- ARR3 (arrestin 3)
- ARRB1 (arrestin beta 1)
- ARRB2 (arrestin beta 2)
- CER1 (cerberus 1, DAN family BMP antagonist)
- CTNNB1 (catenin beta 1)
- DACT1 (dishevelled binding antagonist of beta catenin 1)
- DVL1 (dishevelled segment polarity protein 1)
- DVL2 (dishevelled segment polarity protein 2)
- DVL3 (dishevelled segment polarity protein 3)
- FRZB (frizzled related protein)
- GNA11 (G protein subunit alpha 11)
- GNA14 (G protein subunit alpha 14)
- GNA15 (G protein subunit alpha 15)
- GNAQ (G protein subunit alpha q)
- GNB1 (G protein subunit beta 1)
- GNB2 (G protein subunit beta 2)
- GNB3 (G protein subunit beta 3)
- GNB4 (G protein subunit beta 4)
- GNG10 (G protein subunit gamma 10)
- GNG12 (G protein subunit gamma 12)
- GNG13 (G protein subunit gamma 13)
- GNG2 (G protein subunit gamma 2)
- GNG3 (G protein subunit gamma 3)
- GNG4 (G protein subunit gamma 4)
- GNG5 (G protein subunit gamma 5)
- GNG7 (G protein subunit gamma 7)
- GNG8 (G protein subunit gamma 8)
- PORCN (porcupine O-acyltransferase)
- SAG (S-antigen visual arrestin)
- SFRP1 (secreted frizzled related protein 1)
- SFRP2 (secreted frizzled related protein 2)
- SFRP4 (secreted frizzled related protein 4)
- SFRP5 (secreted frizzled related protein 5)
- TMED5 (transmembrane p24 trafficking protein 5)
